CCAR2 (cell cycle and apoptosis regulator 2)
Homo sapiens, TransmiR v3, ChIP-seq

Level 1: binding at a predicted promoter (1):
- hsa-mir-663a

Level 2: binding at a promoter supported by high-throughput data (1):
hsa-mir-4485
